Transcription factor: ZNF652 (zinc finger protein 652)
Species: Homo sapiens
Database: ChEA3 tissue library, circulatory
Content: genes co-expressed with the factor in samples of this tissue

Co-expressed genes (300):
HYCC2, ZNF430, KLHL28, ZNF891, TNRC6B, RO60, KIR3DX1, ZNF527, OPRD1, ZNF793, METTL21A, PIAS2, FAM221A, FBXL20, ZNF660, ZNF665, HLA-DQA1, ZNF713, ZNF674, ZNF345, NCOA1, ZNF493, MCF2L2, SUZ12P1, ZNF383,
INO80D, SAG, ZNF224, AP4S1, ARIH1, ZNF43, AVIL, MDM4, PAPOLG, TTC39B, ZNF101, ZKSCAN3, RC3H1, TCEANC, GPLD1, CARF, PGBD4, FAM227A, PTBP2, NANOG, TOGARAM2, RP5-1000K24.2, ZC3H12D, QTMAN, RHD,
ZNF568, CA5B, DMAC2L, PDE6A, RPS6KA5, BRWD3, NPFFR1, RFFL, CATSPER2, C12orf76, SLC14A2, NFAM1, HSPBAP1, ZNF566, SEC14L5, ZBTB20, SLC27A5, RFX3, ZNF431, CHRM5, ZNF829, FOXP2, PRDM7, ABRAXAS1, RP11-307A17.2,
STXBP4, AKAP5, ZNF8, CTC-281F24.3, RNASEH2B, PLXDC1, GPM6B, CHRNA7, C5AR2, SFXN2, GLB1L3, ASPA, MMS22L, GDAP2, ZNF483, ATXN3, C3orf70, ASB3, ZNF506, CYP3A5, CA5A, TRIM13, EPS15, CFAP97D1, ZNF253,
SEC14L6, HACE1, DCUN1D1, CASD1, TMEM236, LRRC74B, FBXO48, ZNF571, STAG3L3, SLC35E3, DBT, RP11-111M22.2, CROCCP3, BBIP1, ZBTB25, EML6, SCIN, ZNF556, TLK1, ZNF546, ZNF234, SFT2D2, ALG10B, FLVCR1, UBE3D,
CYP4F8, GPR85, ZNF826P, NCMAP, ZNF254, ZNF70, MGAT4C, SLC35A3, ZNF680, ZNF273, PGBD2, GTF2IRD2, RREB1, HYKK, ZFP82, EYS, RSKR, ZNF37BP, CCDC30, LCOR, NRDE2, MTHFD2L, TRMT9B, CD226, KANSL1L,
KANSL1, GPR83, ZNF766, SH2D3A, AGO3, NEK5, ZNF33A, GABPB2, SCAND2P, CPEB3, ZNF774, ZNF382, ZFP14, CSMD3, EXOSC6, GYG2P1, ETNK1, RUFY2, WDR31, ZNF440, CFAP92, ARID2, ZNF788P, ZNF490, IYD,
ZNF844, KLHL33, FGD2, AS3MT, TMEM213, MPP7, CAMK1D, C4orf36, MBTD1, UPB1, MYCBPAP, DZANK1, LCN15, CATSPERG, RP11-10O17.1, KRABD5, ZNF540, N4BP2L2, PTAFR, VENTX, INPP5B, KIAA0825, PCDHB16, VCPIP1, ZBTB10,
SEPTIN14, C15orf40, GSAP, ZNF850, ZC3H6, ADGRF1, TFAP4, GANC, CCR4, RASSF6, SLC24A4, ABHD18, HECA, CD38, PDE1B, DLEU1, ZNF780B, BROX, SRGAP3, DNAL1, GPATCH2, SLFN12L, NUGGC, RFTN2, CLEC7A,
GIPR, ZNF518A, FOXP1, FOXL2NB, ITK, SLC30A2, ZNF570, RP11-1023L17.1, SATB1, B3GAT1, CTD-2311M21.2, WNT2B, WFDC1, ALG13, SYT15, C12orf60, ZNF396, PTEN, WDR17, ADCY2, CNTNAP2, ERBB3, MRPL42, SLC25A16, LINS1,
LILRA2, SPN, PLEKHM3, DCAF16, ABCA5, CTCFL, ZBP1, ZNF264, RP11-33B1.1, POLK, GPR155, TCF23, KIF6, ZNF780A, ANKS4B, ARL17B, ATRX, NIBAN3, GCNT3, GADL1, KLRD1, ZNF708, TCEANC2, ZNF587, CD302,
FAM227B, CREB5, RP11-648O15.1, ZNF250, TPRXL, FRRS1L, SCAI, TRIM38, RSBN1, LCLAT1, GRAMD4P3, PLG, BRWD1, MTX3, ZNF765, ATXN7, ZNF486, TMEM106B, ZDHHC15, ZNF292, CDKL5, S100PBP, SREK1, ZNF121, MTO1
